# FYN (FYN proto-oncogene, Src family tyrosine kinase)

Organism: Homo sapiens
Source: KEA3, Cheng.PPI library
Content: binding partners compiled by Cheng and colleagues

Interacting proteins (291):
CNTNAP1, DOK4, TXK, SHC1, PPP1R3D, HDAC6, HSP90AA1, RIN3, HEXA, FOXF2, G3BP1, PDGFRB, DLGAP1, IL2RB, SHROOM2, EPB41L3, FLOT1, WAS, DOK3, ARHGAP32, ITK, CD44, CENPA, DNASE1L2, CYP4F8,
CSK, NFS1, CSF1R, JAK2, HCN2, CACNA1F, SH3BP2, DLG4, CNN1, GRB2, PRKCH, MAP4K1, TRAT1, MED28, PIK3R2, PAX7, HRAS, ARHGAP33, TCAP, PTPN11, SH2D1A, CD48, CNTN1, DLGAP2, PLCG1,
ASAP1, IL3RA, PIK3R1, SOS2, TRIM39, CYP4F2, EPS15, BCL3, VPS13A, FN1, CDC27, ABL2, PAG1, SP1, FANCA, MCAM, EPHB3, VAV1, TYRO3, CD2AP, PRKCD, CSMD2, PAX3, THY1, SOS1,
GRB10, SPN, RAPGEF1, DAB2, SUV39H2, AIRE, MS4A1, HCN4, C6, NCKIPSD, CDK5, GNS, SHANK3, CDKL5, WASF2, CHAF1A, ISG20L2, PTPRE, DOCK1, SNX17, FYB1, SNX8, NCK1, BMP8B, CCR10,
KHDRBS1, FCGR2A, APOL5, PTK2B, SIT1, PTPRC, ATXN1, TULP4, CNN3, FCGR2C, ARHGEF11, SNX3, CASP3, CD79A, LCP2, SLAMF1, CTNNB1, KIT, KDR, HOXC8, SDC3, TUBA3C, WIPF1, RACK1, SRC,
BCAR1, MOS, NKX2-1, CASP8, DNM3, SLC24A1, CD36, RAF1, BRCA2, NR5A1, TUBA4A, CD19, SNCA, EXTL3, POLD1, EPHA8, CD3D, NCAM1, RP1L1, NTRK2, FAM110A, HTR6, SF3B4, PRKCZ, ADAM15,
JUP, SELENON, LTBP2, CELSR3, PPP1R12A, ASAP2, PTPRZ1, ADD2, GAD1, GUCY2D, TULP1, CDK1, CSF2RB, PTPRA, RTN4, CD247, RPP38, SEMA7A, GRIN2B, GABBR1, PLCG2, FCGR2B, ABI1, LAT, ORC1,
NPVF, GAB3, TNK2, MKI67, EVL, FASLG, ITPR1, TRPC6, FLT1, TGOLN2, PLD2, DUSP15, CD5, SKAP2, NEDD9, PKD1, NR3C1, IRS1, SPHK1, WNK2, RIMS2, GTF3A, PRICKLE3, PRKCE, MAP2,
SOCS1, PXN, DLGAP4, SYNJ2, BAZ2A, GRAP, CKAP5, NFASC, CTLA4, AKAP6, NBEA, SNX12, CD55, TUBA1B, DLGAP3, UNC119, CAST, SCARF2, GP6, PLAUR, FAS, MED14, FLNA, GPR45, DOK1,
BRPF3, ABL1, ITGB4, DOCK3, DAG1, PTPN5, TOM1L1, FCER2, PRX, MEPE, SKAP1, HNRNPK, CD79B, SPHK2, CAV1, ASB16, GPR63, TMPO, ZAP70, GSTZ1, TSKS, UHRF2, PRKCQ, CBLB, SH2B2,
DDX41, DLX4, WASF1, PECAM1, F2RL2, PTPN4, IL7R, MAPT, MAP4K5, LRBA, SYK, STAT1, CCKBR, EPHA4, NEK8, CNTFR, NPHS1, YTHDC1, NCKAP5, GCFC2, RRAS, PTPRF, HNRNPR, FLNC, PDIA2,
CTNND2, RIMS1, NMT1, CD226, DKKL1, FNBP4, TRPV4, CD2, TRAIP, PTK2, FLOT2, TYK2, MAG, ACP1, TDRD1, CRK
